SSTR2 (Homo sapiens): relations recorded in MSigDB transcription factor motif sets

SSTR2 has its expression controlled by CREB1; E4F1; JUN.